Cowden syndrome 7
Homo sapiens, Alliance of Genome Resources disease annotations

A Cowden syndrome that has material basis in heterozygous mutation in the SEC23B gene on chromosome 20p11.

Identifier: DOID:0081003
Synonyms: CWS7
Parent terms: is a autosomal dominant disease; is a Cowden syndrome
Evidence codes: IAGP association of genotype and phenotype

Associated genes (1):
- SEC23B (SEC23 homolog B, COPII component): implicated, IAGP
